Organism: Homo sapiens
Source: Alliance of Genome Resources disease annotations
Evidence codes: IAGP association of genotype and phenotype; IEA electronic annotation

Associated genes (6):
- NAV1 (neuron navigator 1): implicated via orthology, IEA based on Nav (Dme)
- NAV3 (neuron navigator 3): implicated via orthology, IEA based on Nav (Dme)
- PI4KA (phosphatidylinositol 4-kinase alpha): implicated, IAGP
- EXOC2 (exocyst complex component 2): implicated, IAGP
- INTS8 (integrator complex subunit 8): implicated, IAGP
- NAV2 (neuron navigator 2): implicated via orthology, IEA based on Nav (Dme)

Further genes annotated to more specific terms (8):
CDK14, CDK15, CDK17, CDK18, CDK5, NCOA7, OXR1, TLDC2

Disease: cerebellar hypoplasia
A cerebellar disease that is characterized by a cerebellum that is smaller than usual or not completely developed.
Identifier: DOID:0070338
Synonyms: congenital cerebellar hypoplasia
Parent terms: is a cerebellar disease; is a Nervous System Malformations; is a Developmental Disabilities
Child terms with annotated genes: cerebellar hyplasia/atrophy, epilepsy, and global developmental delay (3); lissencephaly 7 with cerebellar hypoplasia (5)
